Organism: Caenorhabditis elegans
Source: Gene Ontology annotations
Aspect: biological process
Evidence codes: IBA biological aspect of ancestor

Genes annotated directly (2):
- kqt-2 (Ion transport domain-containing protein): involved in, IBA
- kqt-3 (Potassium voltage-gated channel subfamily KQT member 1): involved in, IBA

GO term: potassium ion export across plasma membrane
The directed movement of potassium ions from inside of a cell, across the plasma membrane and into the extracellular region.
Identifier: GO:0097623
Synonyms: potassium export across plasma membrane; potassium ion export from cell
Parent terms: is a potassium ion transmembrane transport; is a export across plasma membrane
